Term: plasmacytoid dendritic cell
Species: Homo sapiens
Database: TISSUES (Jensen lab), knowledge channel; confidence from 1 to 5
Description: The plasmacytoid dendritic cell, pDC, is a type of white blood cell. The primary function of this cell type is to produce type I interferon when the body is infected by a virus. The pDC has special surface receptors that can detect many types of viruses.
Identifier: BTO:0004625
Parent terms: is a dendritic cell
Aspect: BrendaTissueOBO

Genes annotated directly (2):
- LRRC25 (leucine rich repeat containing 25): confidence 4, UniProtKB-RC
- PLAC8 (placenta associated 8): confidence 4, UniProtKB-RC
